Organism: Homo sapiens
Source: GeneSigDB
Tissue: Prostate
Study organism: Human
Platform: Agilent Array (custom)
Source paper: PMID 18006806, TableS31

Genes (14):
- ACKR1 (atypical chemokine receptor 1 (Duffy blood group))
- CTSG (cathepsin G)
- CXCL12 (C-X-C motif chemokine ligand 12)
- EPHB6 (EPH receptor B6)
- FST (follistatin)
- ITGB2 (integrin subunit beta 2)
- KRT17 (keratin 17)
- NCKAP1L (NCK associated protein 1 like)
- PRKG1 (protein kinase cGMP-dependent 1)
- PTGER3 (prostaglandin E receptor 3)
- RLN1 (relaxin 1)
- SNCA (synuclein alpha)
- SOCS2 (suppressor of cytokine signaling 2)
- WNT2 (Wnt family member 2)

Signature: Prostate_Yu07_14genes
Table S3. The refined 14 ?Polycomb Repression Signature? genes. The Down-regulated expression of these genes is associated with poor clinical outcome (Figure S3).
